Organism: Sus scrofa
Source: Gene Ontology annotations
Aspect: biological process
Evidence codes: IEA electronic annotation; IMP mutant phenotype

Genes annotated directly (2):
- GOLGA2 (golgin A2): involved in, IEA
- MASTL (microtubule associated serine/threonine kinase like): involved in, IMP PMID:23843240

Further genes annotated to more specific terms (5):
NDC80 SKA2 DCAF13 SKA1 SKA3

GO term: meiotic spindle assembly
The aggregation, arrangement and bonding together of a set of components to form the spindle that contributes to the process of meiosis.
Identifier: GO:0090306
Synonyms: spindle assembly involved in meiosis
Parent terms: is a meiotic spindle organization; is a spindle assembly; part of meiotic chromosome segregation
Child terms with annotated genes: spindle assembly involved in female meiosis (5)
